GO term: ceramide binding
Species: Saccharomyces cerevisiae S288C
Database: Gene Ontology annotations
Description: Binding to a ceramide, a class of lipids composed of sphingosine linked to a fatty acid. Ceramides are a major component of cell membranes.
Identifier: GO:0097001
Parent terms: is a sphingolipid binding
Aspect: molecular function
Evidence codes: IDA direct assay

Genes annotated directly (1):
- SVF1 (Svf1p): enables, IDA PMID:36897280
